microRNA set: cholesterol efflux (GO:0033344)
Species: Homo sapiens
Database: miEAA, GO Annotations indirect mature

microRNAs (388):
hsa-let-7a-5p, hsa-miR-1-3p, hsa-miR-106a-3p, hsa-miR-106a-5p, hsa-miR-106b-5p, hsa-miR-10a-5p, hsa-miR-10b-5p, hsa-miR-1182, hsa-miR-1207-5p, hsa-miR-122-3p, hsa-miR-1226-3p, hsa-miR-1237-3p, hsa-miR-124-3p, hsa-miR-1248, hsa-miR-1252-5p, hsa-miR-125b-2-3p, hsa-miR-1271-5p, hsa-miR-1273h-5p, hsa-miR-128-3p, hsa-miR-1289, hsa-miR-129-5p, hsa-miR-1292-3p, hsa-miR-1303, hsa-miR-1305, hsa-miR-130a-3p,
hsa-miR-130b-3p, hsa-miR-130b-5p, hsa-miR-1321, hsa-miR-135a-5p, hsa-miR-135b-5p, hsa-miR-1470, hsa-miR-148a-5p, hsa-miR-149-3p, hsa-miR-150-5p, hsa-miR-151a-3p, hsa-miR-1587, hsa-miR-17-5p, hsa-miR-181b-2-3p, hsa-miR-181b-3p, hsa-miR-181d-3p, hsa-miR-1827, hsa-miR-183-5p, hsa-miR-185-5p, hsa-miR-186-3p, hsa-miR-186-5p, hsa-miR-18a-5p, hsa-miR-1908-5p, hsa-miR-1910-3p, hsa-miR-1915-3p, hsa-miR-192-5p,
hsa-miR-193a-3p, hsa-miR-193b-3p, hsa-miR-196a-5p, hsa-miR-197-3p, hsa-miR-1976, hsa-miR-199a-3p, hsa-miR-199a-5p, hsa-miR-19a-3p, hsa-miR-19a-5p, hsa-miR-19b-1-5p, hsa-miR-19b-2-5p, hsa-miR-19b-3p, hsa-miR-206, hsa-miR-20a-5p, hsa-miR-20b-5p, hsa-miR-215-5p, hsa-miR-223-3p, hsa-miR-2467-3p, hsa-miR-2681-3p, hsa-miR-26a-5p, hsa-miR-26b-3p, hsa-miR-26b-5p, hsa-miR-27a-3p, hsa-miR-27b-3p, hsa-miR-301a-3p,
hsa-miR-301b-3p, hsa-miR-302a-3p, hsa-miR-302b-3p, hsa-miR-302c-3p, hsa-miR-302d-3p, hsa-miR-302e, hsa-miR-30a-5p, hsa-miR-30b-3p, hsa-miR-30b-5p, hsa-miR-30c-5p, hsa-miR-30d-5p, hsa-miR-30e-5p, hsa-miR-3121-5p, hsa-miR-3123, hsa-miR-3124-3p, hsa-miR-3125, hsa-miR-3135b, hsa-miR-3140-3p, hsa-miR-3150b-3p, hsa-miR-3154, hsa-miR-3158-5p, hsa-miR-3162-3p, hsa-miR-3179, hsa-miR-3184-3p, hsa-miR-3190-5p,
hsa-miR-3191-5p, hsa-miR-3192-5p, hsa-miR-3198, hsa-miR-3202, hsa-miR-324-5p, hsa-miR-331-3p, hsa-miR-335-5p, hsa-miR-339-5p, hsa-miR-33a-3p, hsa-miR-33a-5p, hsa-miR-33b-3p, hsa-miR-33b-5p, hsa-miR-34a-3p, hsa-miR-3529-3p, hsa-miR-3610, hsa-miR-3612, hsa-miR-3613-3p, hsa-miR-3620-3p, hsa-miR-3620-5p, hsa-miR-3663-3p, hsa-miR-3664-3p, hsa-miR-3664-5p, hsa-miR-3666, hsa-miR-3667-3p, hsa-miR-3668,
hsa-miR-3672, hsa-miR-3675-3p, hsa-miR-3689a-3p, hsa-miR-3689b-3p, hsa-miR-3689c, hsa-miR-371a-3p, hsa-miR-372-3p, hsa-miR-373-3p, hsa-miR-377-5p, hsa-miR-382-3p, hsa-miR-384, hsa-miR-3916, hsa-miR-3919, hsa-miR-3925-3p, hsa-miR-3926, hsa-miR-3929, hsa-miR-3938, hsa-miR-411-5p, hsa-miR-4252, hsa-miR-4257, hsa-miR-4267, hsa-miR-4270, hsa-miR-4271, hsa-miR-4279, hsa-miR-4286,
hsa-miR-4287, hsa-miR-4290, hsa-miR-4294, hsa-miR-4295, hsa-miR-4300, hsa-miR-4309, hsa-miR-431-5p, hsa-miR-4311, hsa-miR-4326, hsa-miR-4420, hsa-miR-4421, hsa-miR-4432, hsa-miR-4433a-3p, hsa-miR-4435, hsa-miR-4436b-3p, hsa-miR-4438, hsa-miR-4441, hsa-miR-4446-5p, hsa-miR-4453, hsa-miR-4463, hsa-miR-4469, hsa-miR-4478, hsa-miR-4486, hsa-miR-4487, hsa-miR-4492,
hsa-miR-4498, hsa-miR-4499, hsa-miR-4505, hsa-miR-450b-5p, hsa-miR-4511, hsa-miR-451b, hsa-miR-4530, hsa-miR-4537, hsa-miR-4538, hsa-miR-454-3p, hsa-miR-455-3p, hsa-miR-4632-5p, hsa-miR-4633-3p, hsa-miR-4649-3p, hsa-miR-4649-5p, hsa-miR-4656, hsa-miR-4659a-5p, hsa-miR-4659b-5p, hsa-miR-4667-3p, hsa-miR-4671-3p, hsa-miR-4675, hsa-miR-4682, hsa-miR-4684-5p, hsa-miR-4685-3p, hsa-miR-4685-5p,
hsa-miR-4687-3p, hsa-miR-4694-5p, hsa-miR-4695-5p, hsa-miR-4696, hsa-miR-4714-3p, hsa-miR-4722-3p, hsa-miR-4722-5p, hsa-miR-4728-5p, hsa-miR-4731-5p, hsa-miR-4733-3p, hsa-miR-4739, hsa-miR-4740-3p, hsa-miR-4741, hsa-miR-4747-5p, hsa-miR-4753-3p, hsa-miR-4755-5p, hsa-miR-4756-5p, hsa-miR-4763-3p, hsa-miR-4768-3p, hsa-miR-4768-5p, hsa-miR-4776-3p, hsa-miR-4780, hsa-miR-4783-5p, hsa-miR-4784, hsa-miR-4786-5p,
hsa-miR-4790-3p, hsa-miR-4793-3p, hsa-miR-4803, hsa-miR-485-5p, hsa-miR-490-3p, hsa-miR-498-5p, hsa-miR-5001-3p, hsa-miR-5001-5p, hsa-miR-5006-3p, hsa-miR-500a-3p, hsa-miR-501-5p, hsa-miR-508-5p, hsa-miR-5088-3p, hsa-miR-5089-5p, hsa-miR-5091, hsa-miR-510-5p, hsa-miR-512-3p, hsa-miR-512-5p, hsa-miR-5196-5p, hsa-miR-519a-3p, hsa-miR-519b-3p, hsa-miR-519c-3p, hsa-miR-519d-3p, hsa-miR-520a-3p, hsa-miR-520b-3p,
hsa-miR-520c-3p, hsa-miR-520d-3p, hsa-miR-520e-3p, hsa-miR-520g-3p, hsa-miR-520h, hsa-miR-526b-3p, hsa-miR-548ac, hsa-miR-548ae-3p, hsa-miR-548ah-3p, hsa-miR-548aj-3p, hsa-miR-548am-3p, hsa-miR-548aq-3p, hsa-miR-548bb-3p, hsa-miR-548c-3p, hsa-miR-548d-3p, hsa-miR-548h-3p, hsa-miR-548j-3p, hsa-miR-548q, hsa-miR-548s, hsa-miR-548x-3p, hsa-miR-548z, hsa-miR-551b-5p, hsa-miR-5571-3p, hsa-miR-558, hsa-miR-5583-3p,
hsa-miR-5589-5p, hsa-miR-5590-5p, hsa-miR-5591-5p, hsa-miR-5690, hsa-miR-5699-3p, hsa-miR-5739, hsa-miR-5787, hsa-miR-593-3p, hsa-miR-603, hsa-miR-6080, hsa-miR-6086, hsa-miR-613, hsa-miR-615-3p, hsa-miR-618, hsa-miR-619-5p, hsa-miR-627-3p, hsa-miR-634, hsa-miR-642a-5p, hsa-miR-6499-3p, hsa-miR-650, hsa-miR-6500-5p, hsa-miR-6504-3p, hsa-miR-6506-5p, hsa-miR-6511a-5p, hsa-miR-6512-3p,
hsa-miR-6516-5p, hsa-miR-653-3p, hsa-miR-661, hsa-miR-665, hsa-miR-670-5p, hsa-miR-6720-5p, hsa-miR-6721-5p, hsa-miR-6722-5p, hsa-miR-6726-5p, hsa-miR-6727-3p, hsa-miR-6729-5p, hsa-miR-6732-3p, hsa-miR-6735-5p, hsa-miR-6741-3p, hsa-miR-6747-3p, hsa-miR-6753-5p, hsa-miR-6754-5p, hsa-miR-6764-5p, hsa-miR-6765-3p, hsa-miR-6771-3p, hsa-miR-6778-3p, hsa-miR-6779-5p, hsa-miR-6780a-5p, hsa-miR-6784-3p, hsa-miR-6785-5p,
hsa-miR-6791-3p, hsa-miR-6799-5p, hsa-miR-6801-3p, hsa-miR-6808-5p, hsa-miR-6809-3p, hsa-miR-6810-3p, hsa-miR-6817-3p, hsa-miR-6818-3p, hsa-miR-6823-5p, hsa-miR-6829-3p, hsa-miR-6829-5p, hsa-miR-6833-3p, hsa-miR-6836-3p, hsa-miR-6837-5p, hsa-miR-6845-3p, hsa-miR-6849-3p, hsa-miR-6859-5p, hsa-miR-6862-3p, hsa-miR-6864-3p, hsa-miR-6865-3p, hsa-miR-6866-5p, hsa-miR-6867-3p, hsa-miR-6868-3p, hsa-miR-6869-5p, hsa-miR-6870-3p,
hsa-miR-6873-3p, hsa-miR-6874-5p, hsa-miR-6875-3p, hsa-miR-6879-5p, hsa-miR-6883-5p, hsa-miR-6884-5p, hsa-miR-6885-3p, hsa-miR-6893-5p, hsa-miR-6895-3p, hsa-miR-7-5p, hsa-miR-7106-5p, hsa-miR-7110-3p, hsa-miR-7113-3p, hsa-miR-7113-5p, hsa-miR-7151-3p, hsa-miR-7160-5p, hsa-miR-762, hsa-miR-766-3p, hsa-miR-767-5p, hsa-miR-769-5p, hsa-miR-7703, hsa-miR-7843-5p, hsa-miR-7851-3p, hsa-miR-7975, hsa-miR-7978,
hsa-miR-8077, hsa-miR-8485, hsa-miR-877-3p, hsa-miR-877-5p, hsa-miR-920, hsa-miR-922, hsa-miR-924, hsa-miR-92a-3p, hsa-miR-93-5p, hsa-miR-939-3p, hsa-miR-940, hsa-miR-96-5p, hsa-miR-98-5p
